Organism: Homo sapiens
Source: MSigDB 2026.2.Hs, GO biological process

Members (48):
AK5, AK9, CAD, CDA, CDADC1, CMPK1, CMPK2, CPS1, CTPS1, CTPS2, DCK, DCTD, DHFR, DHFR2, DHFRP1, DHODH, DTYMK, DUT, LINC03106, MTOR, NME1, NME2, NME3, NME4, NME5,
NME6, NME7, NME9, PRPS1, RRM1, RRM2, SHMT1, SLC19A2, SLC19A3, SLC25A19, SLC4A7, THTPA, TK1, TK2, TPK1, TYMS, UCK1, UCK2, UCKL1, UMPS, UPP1, UPP2, UPRT

Set: GOBP_PYRIMIDINE_CONTAINING_COMPOUND_BIOSYNTHETIC_PROCESS
pyrimidine-containing compound biosynthetic process
Exact source: GO:0072528
